Gene list: mmp20
Organism: Homo sapiens
Source: Harmonizome dataset GeneRIF Biological Term Annotations
Set type: biological term
Association: gene-biological term associations from literature-supported statements describing functions of genes
Measurement: association by literature curation
matrix metallopeptidase 20. Proteins of the matrix metalloproteinase (MMP) family are involved in the breakdown of extracellular matrix in normal physiological processes, such as embryonic development, reproduction, and tissue remodeling, as well as in disease processes, such as arthritis and metastasis. Most MMP's are secreted as inactive proproteins which are activated when cleaved by extracellular proteinases. The protein encoded by this gene degrades amelogenin, the major protein component of dental enamel matrix, and thus thought to play a role in tooth enamel formation. A mutation in this gene, which alters the normal splice pattern and results in premature termination of the encoded protein, has been associated with amelogenesis imperfecta. This gene is part of a cluster of MMP genes located on chromosome 11q22.3. [provided by RefSeq, Aug 2011] (NCBI Entrez Gene Database, 9313)

Genes (6):
- CDH1 (cadherin 1)
- ENAM (enamelin)
- HPX (hemopexin)
- MMP1 (matrix metallopeptidase 1)
- MMP20 (matrix metallopeptidase 20)
- MMP7 (matrix metallopeptidase 7)
